Organism: Homo sapiens
Source: DISEASES (Jensen lab), knowledge channel; confidence from 1 to 5

Genes annotated directly (1):
- EFTUD2 (elongation factor Tu GTP binding domain containing 2): confidence 5, MedlinePlus

Term: mandibulofacial dysostosis, Guion-Almeida type
A syndrome characterized by progressive microcephaly, micrognathia, microtia, dysplastic ears, preauricular skin tags, speech delay, significant developmental delay, midface and malar hypoplasia.
Identifier: DOID:0080196
Synonyms: growth and mental retardation, mandibulofacial dysostosis, microcephaly, and cleft palate; mandibulofacial dysostosis-microcephaly syndrome; mandibulofacial dysostosis with microcephaly; MFDGA; MFDM; MFDM syndrome
Parent terms: is a autosomal dominant disease; is a intellectual disability; is a microcephaly; is a syndrome; is a Mandibulofacial Dysostosis
